# glucose-6-phosphate 1-epimerase activity

Organism: Homo sapiens
Source: Gene Ontology annotations
Aspect: molecular function
Evidence codes: IEA electronic annotation; ISS sequence or structural similarity

Catalysis of the reaction: alpha-D-glucose 6-phosphate = beta-D-glucose 6-phosphate.

Genes annotated directly (1):
- GPI (glucose-6-phosphate isomerase): enables, ISS; IEA

Identifier: GO:0047938
Synonyms: glucose-6 phosphate 1-epimerase activity
Parent terms: is a racemase and epimerase activity, acting on carbohydrates and derivatives
